Disease: mucopolysaccharidosis VI
Species: Xenopus laevis
Database: Alliance of Genome Resources disease annotations
Description: A mucopolysaccharidosis characterized by a deficiency of the lysosomal enzyme N-acetylgalactosamine 4-sulfatase.
Identifier: DOID:12800
Synonyms: ARSB deficiencies; ARSB deficiency; arylsulfatase B deficiencies; Arylsulfatase B Deficiency; deficiency of N-acetylgalactosamine-4-sulfatase; Maroteaux Lamy Syndrome
Parent terms: is a mucopolysaccharidosis
Evidence codes: IEA electronic annotation

Associated genes (1):
- arsb.L (arylsulfatase B L homeolog): implicated via orthology, IEA based on ARSB (Hsa)
